Regulator: NFIX (nuclear factor I X)
Species: Homo sapiens
Database: RegNetwork

Targets (8):
- SKI (SKI proto-oncogene)
- ADRA1B (adrenoceptor alpha 1B)
- NFIB (nuclear factor I B)
- CHI3L1 (chitinase 3 like 1)
- NFIX (nuclear factor I X)
- PIR (pirin)
- RFX1 (regulatory factor X1)
- CDKN1A (cyclin dependent kinase inhibitor 1A)
